homeostatic
Homo sapiens, Harmonizome dataset GeneRIF Biological Term Annotations

Set type: biological term
Association: gene-biological term associations from literature-supported statements describing functions of genes
Measurement: association by literature curation

Genes (142):
GRIA1, CRH, SLC26A3, ANGPT2, NLRC5, PDCD1, MIR146A, IL13, AVP, IDO2, AKT1, TRAP1, TNFRSF11B, RUNX2, HNF1A, IL1B, RCOR1, TFPI2, PAK1, RGCC, CXCR3, TGFB1, NLRP3, CXCR4, COP1,
ACKR1, FGF23, COMT, BMP4, ADAMTS1, MAPK1, BST2, IL23A, NGF, INS, UBE2J1, SNCA, TP53, JUN, ACADVL, TNFRSF13C, MAP3K7, ANXA1, PACS2, IL7, IL4, ADIPOQ, RAC1, SOST, GFER,
SCD, ATP2C1, GDNF, NCR1, HIF1A, WT1, WNT5A, IL15, PPM1D, PTEN, ROCK1, TNFSF11, ITGA4, VGF, CHRDL1, FOXO3, MOG, TNFSF10, PF4V1, IL6, MMP9, LGR5, LEP, IL17RA, THBD,
LARP6, FASLG, HTRA2, RAP1A, CDKN2A, SYVN1, MAPK8, CCL21, ARNT, RHO, SCGB1A1, GRIA2, BECN1, MYOC, CXCL12, AGTR1, CCRL2, CD209, FOSB, LILRA4, TERT, APOA1, PF4, RRM2B, CASP3,
HSD11B1, FZD5, IL27, BMP7, MMP2, WIF1, OXT, BDNF, IL21, IL10, SLC6A3, TNFSF13B, TLR2, MAPK3, MTDH, PTPRZ1, NFE2, NFE2L2, CD40, BCL2, NPC1, FOXP3, DDIT3, FCGRT, BIRC5,
TMPRSS6, NFKB1, NOX4, PPARG, HCRTR1, APOB, TOR1A, IFNG, IL7R, VHL, TPH2, HMOX1, CAV1, TNFSF13, PRDM1, FAS, TNFRSF11A
